LSAMP-AS1
Homo sapiens, Enrichr library lncHUB lncRNA Co-Expression

Set type: genes whose expression correlates most with the named gene across public RNA-seq samples
Resource: https://amp.pharm.mssm.edu/lnchub/

Genes (100):
- ABCC4 (ATP binding cassette subfamily C member 4 (PEL blood group))
- ACP3 (acid phosphatase 3)
- ADPRM (ADP-ribose/CDP-alcohol diphosphatase, manganese dependent)
- AGTRAP (angiotensin II receptor associated protein)
- ANO7 (anoctamin 7)
- ANTXR2 (ANTXR cell adhesion molecule 2)
- ARG2 (arginase 2)
- ATXN3L (ataxin 3 like)
- C19orf48P (chromosome 19 open reading frame 48, pseudogene)
- C1QTNF9 (C1q and TNF related 9)
- C1QTNF9B (C1q and TNF related 9B)
- CENPN (centromere protein N)
- CHRM1 (cholinergic receptor muscarinic 1)
- CHRNA2 (cholinergic receptor nicotinic alpha 2 subunit)
- CPLX3 (complexin 3)
- CPNE4 (copine 4)
- DHRS7 (dehydrogenase/reductase 7)
- DMXL1 (Dmx like 1)
- ELK4 (ETS transcription factor ELK4)
- FAAH (fatty acid amide hydrolase)
- FAM3B (FAM3 metabolism regulating signaling molecule B)
- GABRG3 (gamma-aminobutyric acid type A receptor subunit gamma3)
- GCNT2 (glucosaminyl (N-acetyl) transferase 2 (I blood group))
- GLB1L2 (galactosidase beta 1 like 2)
- GLB1L3 (galactosidase beta 1 like 3)
- H2AJ (H2A.J histone)
- HEBP2 (heme binding protein 2)
- HOXB13 (homeobox B13)
- KIAA1210 (KIAA1210)
- KLK3 (kallikrein related peptidase 3)
- KLK4 (kallikrein related peptidase 4)
- KMT5A (lysine methyltransferase 5A)
- LENG9 (leukocyte receptor cluster member 9)
- LMAN1L (lectin, mannose binding 1 like)
- LRRC26 (leucine rich repeat containing 26)
- MESP1 (mesoderm posterior bHLH transcription factor 1)
- MSMB (microseminoprotein beta)
- NAAA (N-acylethanolamine acid amidase)
- NANS (N-acetylneuraminate synthase)
- NCAPD3 (non-SMC condensin II complex subunit D3)
- NKX3-1 (NK3 homeobox 1)
- NUDT8 (nudix hydrolase 8)
- OR51A2 (olfactory receptor family 51 subfamily A member 2)
- OR51A4 (olfactory receptor family 51 subfamily A member 4)
- OR51A7 (olfactory receptor family 51 subfamily A member 7)
- OR51F1 (olfactory receptor family 51 subfamily F member 1)
- OR51F2 (olfactory receptor family 51 subfamily F member 2)
- OR51G1 (olfactory receptor family 51 subfamily G member 1)
- OR51G2 (olfactory receptor family 51 subfamily G member 2)
- OR51L1 (olfactory receptor family 51 subfamily L member 1)
- OR51S1 (olfactory receptor family 51 subfamily S member 1)
- OR51T1 (olfactory receptor family 51 subfamily T member 1)
- OR52E4 (olfactory receptor family 52 subfamily E member 4)
- OR52E5 (olfactory receptor family 52 subfamily E member 5)
- OR52E6 (olfactory receptor family 52 subfamily E member 6)
- OR52E8 (olfactory receptor family 52 subfamily E member 8)
- OR52R1 (olfactory receptor family 52 subfamily R member 1)
- PAK1IP1 (PAK1 interacting protein 1)
- PDE11A (phosphodiesterase 11A)
- PICK1 (protein interacting with PRKCA 1)
- PLPP6 (phospholipid phosphatase 6)
- PMEPA1 (prostate transmembrane protein, androgen induced 1)
- PNPLA7 (patatin like domain 7, lysophospholipase)
- POTEB (POTE ankyrin domain family member B)
- POTEB2 (POTE ankyrin domain family member B2)
- POTEB3 (POTE ankyrin domain family member B3)
- POTEG (POTE ankyrin domain family member G)
- POTEH (POTE ankyrin domain family member H)
- POTEM (POTE ankyrin domain family member M)
- PRAC1 (PRAC1 small nuclear protein)
- PRAC2 (PRAC2 small nuclear protein)
- PRIM2 (DNA primase subunit 2)
- QRFP (pyroglutamylated RFamide peptide)
- RAB3B (RAB3B, member RAS oncogene family)
- RABEP2 (rabaptin, RAB GTPase binding effector protein 2)
- RCAN3 (regulator of calcineurin 3)
- RDH11 (retinol dehydrogenase 11)
- RLN1 (relaxin 1)
- RPS4Y2 (ribosomal protein S4 Y-linked 2)
- SLC2A12 (solute carrier family 2 member 12)
- SLC30A4 (solute carrier family 30 member 4)
- SLC45A3 (solute carrier family 45 member 3)
- SMS (spermine synthase)
- SPDEF (SAM pointed domain containing ETS transcription factor)
- STEAP1 (STEAP family member 1)
- STEAP2 (STEAP2 metalloreductase)
- STYK1 (STY kinase 1)
- SYTL1 (synaptotagmin like 1)
- TBL1Y (transducin beta like 1 Y-linked)
- TBPL1 (TATA-box binding protein like 1)
- TMEFF2 (transmembrane protein with EGF like and two follistatin like domains 2)
- TMPRSS2 (transmembrane serine protease 2)
- TRPM4 (transient receptor potential cation channel subfamily M member 4)
- TRPM8 (transient receptor potential cation channel subfamily M member 8)
- TRPV6 (transient receptor potential cation channel subfamily V member 6)
- YIPF1 (Yip1 domain family member 1)
- ZNF350 (zinc finger protein 350)
- ZNF589 (zinc finger protein 589)
- ZNF613 (zinc finger protein 613)
- ZNF761 (zinc finger protein 761)
